Fkbp9
Mus musculus, miEAA, NPInter mature

microRNAs (11):
mmu-miR-138-1-3p, mmu-miR-1904, mmu-miR-193a-3p, mmu-miR-193b-3p, mmu-miR-290a-3p, mmu-miR-292a-3p, mmu-miR-293-3p, mmu-miR-384-3p, mmu-miR-463-3p, mmu-miR-702-3p, mmu-miR-703
